Organism: Schizosaccharomyces pombe
Source: PomBase single-locus phenotype annotations

Genes whose perturbation gives this phenotype (11):
- cta3 (P-type calcium transport ATPase Cta3): cta3delta (deletion, Other) PMID:40629316
- cta5 (Ca(2+)/Mn(2+)-transporting P-type ATPase P5 type Cta5): cta5delta (deletion, Other) PMID:40629316
- git1 (C2 domain protein Git1): git1delta (deletion, Other) PMID:40629316
- gyp2 (GTPase-activating protein Gyp2): gyp2delta (deletion, Other) PMID:40629316
- SPOM_SPAC977.17 (MIP superfamily protein): aqp1delta (deletion, Other) PMID:40629316
- SPOM_SPBC215.01 (GTPase-activating protein): gyp4delta (deletion, Other) PMID:40629316
- tcb2 (tricalbin, C2 domain protein (phospholipid binding) ER-plasma membrane tethering protein Tcb2): tcb2delta (deletion, Other) PMID:40629316
- trp1322 (TRP-like ion channel protein): trp1322delta (deletion, Other) PMID:40629316
- vps4 (AAA family ATPase Vps4): vps4delta (deletion, Other) PMID:40629316
- yam8 (plasma membrane stretch-activated calcium ion channel Yam8): yam8delta (deletion, Other) PMID:40629316
- ync13 (Munc family exocytic/endocytic regulator Ync13): ync13delta (deletion, Other) PMID:40629316

Phenotype: normal plasma membrane hypoosmotic expansion during vegetative growth
A physical cellular phenotype observed in the vegetative growth phase of the life cycle in which the extent of expansion of the plasma membrane is normal during hypoosmotic response.
Identifier: FYPO:0008456
Parent terms: is a normal cellular process during vegetative growth
